Transcription factor: Cdx2 (caudal type homeobox 2) (part 4 of 4)
Species: Mus musculus
Database: UniBind robust binding sites
Method: ChIP-seq peaks with a well-placed motif match, within 1000 bases of a transcription start site; from most of the collection's experiments

Genes with a site, most supported first, continued:
ENSMUSG00000070834, ENSMUSG00000095676, 1700012C08Rik, Rnf220, Kdm4a, Elovl1, Ebna1bp2, Cfap57, Or10ak16, Gm12856, Gm12863, Slc2a1, Gm12868, Gm12898, Ccdc30, Ppcs, Foxj3, Frg2f1, Foxo6, Ctps1, Cited4, ENSMUSG00000082200, Smap2, Zmpste24, ENSMUSG00000081423,
Ppt1, Mfsd2a, ENSMUSG00000086443, Ppie, Macf1, Ndufs5, Rhbdl2, Utp11, Fhl3, Mir698, Mtf1, Cdca8, Airim, Zc3h12a, 2610028E06Rik, Oscp1, Lsm10, Stk40, Eva1b, Adprs, Gm12936, Zmym6, Tmem35b, Dlgap3, Smim12,
Gjb3, Phc2, Rbbp4, Zbtb8os, Bsdc1, Txlna, Gm12967, Epb41, ENSMUSG00000070717, Gmeb1, Snora16a, Snhg12, ENSMUSG00000105911, Gm17300, Med18, Atp5if1, Themis2, Stx12, Fam76a, ENSMUSG00000087911, Gpr3, Tmem222, Slc9a1, Mir5122, Tent5b,
Trnp1, Pigv, Mir7227, Trim63, Pafah2, Aunip, Tmem50a, Rsrp1, Syf2, Gm12982, ENSMUSG00000085002, Srrm1, Nipal3, Il22ra1, Srsf10, Gm13006, Fuca1, Lypla2, Pithd1, Gm13007, ENSMUSG00000066178, ENSMUSG00000101493, Ddost, Pink1, ENSMUSG00000098364,
Cda, Pla2g2c, Ubxn10, Rnf186, Micos10, Gm16287, Mrto4, Emc1, Aldh4a1, Klhdc7a, Mir2139, Arhgef10l, Crocc, Gm13055, ENSMUSG00000085395, ENSMUSG00000093180, Tmem82, Slc25a34, Ddi2, Dnajc16, Casp9, Efhd2, Gm29367, 4930455G09Rik, Tmem51,
Tmem51os1, Gm13108, Gm13130, Vps13d, Gm42346, LOC118568704, Miip, Fv1, Fbxo6, Ubiad1, Mtor, Exosc10, Srm, Dffa, Ube4b, Slc25a33, Spsb1, H6pd, Slc2a7, Rere, Gm13091, Gm23405, Dnajc11, Plekhg5, Espn,
Acot7, A430005L14Rik, Prdm16, Prdm16os, Ttc34, Mmel1, Prxl2b, Hes5, Gm20421, Pank4, Pex10, Ski, Nadk, Ssu72, Gm25982, 9430015G10Rik, Fam133b, Gm43017, Pex1, Rbm48, ENSMUSG00000104950, ENSMUSG00000093279, Tmbim7, Krit1, Ankib1,
Cyp51, Fzd1, Gm43113, Gm43111, Cdk14, Gm43728, Steap2, Rundc3b, Gm23312, Gm29755, ENSMUSG00000104577, Gm6647, Gm43519, Gm52805, Speer4cos, Gm42975, Gm28710, Sema3c, Cd36, ENSMUSG00000106240, Gm18830, Psmc2, Dnajc2, Reln, A930003O13Rik,
Srpk2, Pus7, Gm18038, Gm43389, Cdk5, ENSMUSG00000067719, Crygn, ENSMUSG00000089475, Prkag2os1, ENSMUSG00000088842, Xrcc2, Paxip1, ENSMUSG00000105375, Gm26608, Ube3c, Gm43386, Tyms, Mir1960, ENSMUSG00000085099, Cenpa, Dpysl5, Agbl5, Khk, Preb, Cad,
ENSMUSG00000101678, Gtf3c2, Ift172, Gm43659, Gm43809, Rbks, Babam2, Gm43810, Gm43811, Ppp1cb, Gm43312, Slc5a1, Maea, Fam53a, ENSMUSG00000097271, Letm1, Mxd4, Sh3bp2, Add1, Mir7036b, Gm42867, Hgfac, Lrpap1, 4930478P22Rik, Trmt44,
Gm15650, Sh3tc1, Tada2b, Cfap184, Mrfap1, ENSMUSG00000088707, Gm20052, ENSMUSG00000079528, Gm43806, Gm7854, Cd38, Gm16015, Fgfbp1, Gm43508, Gm43509, Qdpr, Med28, Ncapg, ENSMUSG00000104342, 4930405L22Rik, Gm42537, Mir218-1, Gm43318, Kcnip4, Ppargc1a,
C130083M11Rik, Pi4k2b, Rbpj, Gm15820, Gm43781, Gm25513, Gm43705, Gm42481, Gm37720, Gm23331, Gm22273, Gm43753, Arap2, ENSMUSG00000093780, Tbc1d1, Gm43837, Gm42565, Gm42564, Tmem156, Wdr19, Klb, Gm42726, ENSMUSG00000106978, ENSMUSG00000107125, Uchl1,
Uchl1os, Gm43281, Tmem33, ENSMUSG00000094435, Gm42735, Guf1, ENSMUSG00000107291, Gm23067, ENSMUSG00000094803, Gabra2, Gm42569, Gm43499, Gm10135, Gm42571, Spata18, 1700019F05Rik, Dancr, Gm43416, Gm15981, Gm15982, Gm19583, Gm42800, ENSMUSG00000103529, Ppat, Paics,
Srp72, Spmap2l, ENSMUSG00000095594, Adgrl3, Rpl7-ps7, Hmgn2-ps1, Tmprss11a, Tmprss11f, Tmprss11b, Ugt2b34, Ugt2b5, ENSMUSG00000105897, Ugt2a3, ENSMUSG00000104664, Gm21049, Ugt2a1, Sult1b1, Sult1d1, Csn2, Csn3, Gm43432, Rufy3, Gm42912, Gm43449, Afm,
Gm43090, Mthfd2l, Ereg, Gm19610, Areg, Parm1, Rchy1, Gm43040, Cxcl10, Gm2673, Shroom3, Gm20500, ENSMUSG00000083700, 2010109A12Rik, Ccni, Cnot6l, Gm42604, Gm43144, Bmp2k, Gm9484, Gm2861, ENSMUSG00000105801, Antxr2, Gm42759, Gm8048,
Gm43767, Mir703, Gm11111, ENSMUSG00000089062, ENSMUSG00000089491, Gm19620, Cops4, ENSMUSG00000087786, Nkx6-1, Gm17978, Gm42620, Klhl8, Hsd17b13, Nudt9, Gm43545, Scpppq1, ENSMUSG00000105615, Pkd2, Gm43855, ENSMUSG00000106392, Zfp326, Gm32736, Barhl2, Gm26872, ENSMUSG00000088602,
ENSMUSG00000098703, Gm42669, Evi5, Dipk1a, Ccdc18, Tmed5, Gm43083, Atp5me, ENSMUSG00000118523, Pcgf3, Idua, Rnf212, ENSMUSG00000093663, Crlf2, Zfp1007, Gm15446, ENSMUSG00000090963, Golga3, Ankle2, ENSMUSG00000104970, Ddx51, Noc4l, Ulk1, Cryba4, Tpst2,
1700034G24Rik, Sgsm1, Coro1c, Myo1h, Tchp, Oasl1, Gm13822, ENSMUSG00000086054, Hnf1aos2, Mlec, Pop5, Cox6a1, ENSMUSG00000107288, Rplp0, Bicdl1, Gm14508, Prkab1, Pebp1, Vsig10, ENSMUSG00000072688, Ksr2, Spring1, Rnft2, Gm43785, ENSMUSG00000106991,
ENSMUSG00000086847, Drc10, Rasal1, Gm15749, Gm43068, Oas3, Gm43069, ENSMUSG00000092939, Oas1g, Hectd4, Trafd1, Gm42020, Naa25, Adam1a, Gm42878, Gm42866, Sh2b3, Gm42748, Hvcn1, Gm43359, Gm43411, AI480526, Cfap251, Denr, Gm37939,
Mphosph9, Mtrfr, Gm37415, Tctn2, Atp6v0a2, Ncor2, Gm42633, Dhx37, Gm43752, Bri3bp, Aacs, Stx2, Mmp17, Zfp11, Sumf2, Asl, Gm42897, Gm43166, Gm42442, Gm42441, Gm42626, Castor2, Rcc1l, B230377A18Rik, Gtf2ird2,
ENSMUSG00000084729, Gm42885, Rfc2, Eif4h, Limk1, Mettl27, Wbscr25, Abhd11, Mlxipl, Fzd9, Ccl26, ENSMUSG00000094372, Gm43091, Hspb1, Ssc4d, Upk3b, Mir721, Cux1, 4933404O12Rik, Fis1, Plod3, Znhit1, Vgf, Serpine1, Gm3054,
ENSMUSG00000106466, Gm31160, Ufsp1, Mir8116, Gm43012, ENSMUSG00000106476, Pop7, 9130604C24Rik, Epo, Gnb2, Actl6b, Mospd3, ENSMUSG00000105408, ENSMUSG00000029720, Fbxo24, Lrch4, Agfg2, Cyp3a13, Zscan21, Gpc2, Gm43720, Sun1, Gpr146, Micall2, Mad1l1,
Gm43338, Mrm2, Nudt1, Snx8, Eif3b, Gna12, Sdk1, Mmd2, Rnf216, Gm42502, Eif2ak1, Ccz1, ENSMUSG00000093856, Lmtk2, Smurf1, Pdap1, Bud31, Gm9710, Cyp3a44, Cyp3a11, ENSMUSG00000104895, Gm43625, Rnf6, Gpr12, Rasl11a,
Lnx2, Polr1d, Cdx2, Gm43461, Pomp, Slc46a3, 2210417A02Rik, 8430423G03Rik, Gm42791, 5930430L01Rik, Gm15411, Hmgb1, ENSMUSG00000107317, Hsph1, ENSMUSG00000106674, Gm43452, ENSMUSG00000107082, Brca2, N4bp2l2, Gm43807, Vmn2r18, ENSMUSG00000106779, Gm43197, Vps50, Bet1,
Gm44380, Gm26814, Asb4, Pdk4, Sdhaf3, Gm26774, Gm43962, Rpa3, Umad1, Gm45062, Glcci1, Phf14, Smim30, 1110019D14Rik, ENSMUSG00000093317, Mdfic, Tes, Gm15473, ENSMUSG00000098767, Asz1, ENSMUSG00000084650, Gm23960, Gm42583, Tspan12, Gm30270,
Ing3, Fam3c, ENSMUSG00000107303, ENSMUSG00000096721, Gm5302, Gm42548, ENSMUSG00000095596, Calu, Nrf1, Ube2h, 1700095J07Rik, Mir335, Copg2, ENSMUSG00000085321, Mir29a, Lncpint, Mkln1, Mkln1os, ENSMUSG00000086762, Cald1, Gm13862, Tmem140, Slc23a4, Stmp1, Creb3l2,
ENSMUSG00000080242, Trim24, Svopl, D630045J12Rik, Zc3hav1l, Gm16563, Gm15697, Gm23010, Slc37a3, Mkrn1, Gm10244, Dennd2a, Ndufb2, Gm16272, ENSMUSG00000106827, ENSMUSG00000102903, Trbv23, ENSMUSG00000104254, Prss1, Trbv31, Sval2, ENSMUSG00000107543, Tmem139, Or2r11, Or2f1b,
Or2q1, Or2a20, Or2a57, 9430018G01Rik, Gm43882, Gm43883, Cntnap2, Ezh2, Zfp786, Zfp212, Rarres2, Repin1, Gm44965, Gimap9, Gimap4, Aoc1, ENSMUSG00000107916, Hnrnpa2b1, Cbx3, Hoxa10, ENSMUSG00000098683, ENSMUSG00000098969, ENSMUSG00000099270, Hottip, ENSMUSG00000099173,
ENSMUSG00000099229, Gm44445, Gm44434, ENSMUSG00000089209, ENSMUSG00000087670, ENSMUSG00000108081, Scrn1, Fkbp14, Mturn, Gm28402, Znrf2, Gm44185, Gm34358, Lsm5, Vmn1r-ps8, Vmn1r15, Vmn1r17, Lancl2, Vmn1r-ps14, Vmn1r-ps17, Herc3, Tigd2, Gprin3, Snca, Gm43894,
Gm43898, Gm19131, Gm44075, Gm25205, Gm18839, ENSMUSG00000107968, ENSMUSG00000088832, ENSMUSG00000092394, Gm44404, 2610300M13Rik, Mad2l1, Gm6794, ENSMUSG00000047905, Gm44052, Serbp1, ENSMUSG00000106309, Igkv4-90, Igkv1-88, Gm42539, Igkv12-40, Igkv8-27, Gm42720, Igkc, Eif2ak3, Rpl34-ps1,
Thnsl2, Gm44130, Gm44186, Chmp3, ENSMUSG00000107406, Kdm3a, Immt, Gm44771, Vamp5, Particl, Gm15402, Kcmf1, Gm26640, Tmsb10, Suclg1, ENSMUSG00000096282, ENSMUSG00000107880, Gm5995, Reg3a, ENSMUSG00000108073, ENSMUSG00000094980, Gm29005, Gm44228, Gm44230, Gm44209,
Gm17034, Dqx1, Lbx2, Gm43890, Bola3, Dguok, Stambp, Tex261, ENSMUSG00000108525, Dysf, Gm33024, ENSMUSG00000081669, Gm44285, Spr-ps1, Gm43588, Nat8f5, Nat8f6, Nat8, Nat8f2, ENSMUSG00000106784, Timcc, C87436, ENSMUSG00000101655, Gm44386, Anxa4,
Nfu1, ENSMUSG00000084613, Gm5879, Rab7, Rpn1, Gm44430, Vmn1r47, BC048671, Chst13, Gm44117, Klf15, Slc41a3, Slc6a6, Gm44220, Slc25a26, Lrig1, Kbtbd8, ENSMUSG00000085413, Gm5723, AY512915, ENSMUSG00000083086, ENSMUSG00000107514, Foxp1, Gm44104, Gm33201,
Gm23234, Gm44107, Gm9871, Gm44441, ENSMUSG00000108172, ENSMUSG00000094357, Gm19757, Crbn, ENSMUSG00000098494, Setmar, Sumf1, ENSMUSG00000107458, Gm20387, Gm20386, ENSMUSG00000088572, Lmcd1, Gm44193, ENSMUSG00000094189, Gm43865, Thumpd3, Gm43868, Jagn1, Gm43928, Emc3, Fancd2,
Fancd2os, Irak2, Sec13, Gm43932, Gm44332, Gm53039, Pparg, Mkrn2os, Mkrn2, Raf1, ENSMUSG00000107994, ENSMUSG00000108204, Mbd4, Ift122, ENSMUSG00000092625, ENSMUSG00000101878, Gm44103, Gm44076, Or13a1, Gm43929, Gm43930, Gm6227, Zfp239, Hnrnpf, Gm43863,
Csgalnact2, Wnt5b, Rad52, ENSMUSG00000097831, Wnk1, Gm16199, Ccdc77, Kdm5a, Atp6v1e1, Bid, Gm44014, A2m, Mug1, Mug3-ps, Phc1, Gm16556, Dppa3, Gm5316, C1rb, Ptpn6, Gnb3, Mlf2, Cops7a, Iffo1, Tapbpl,
Gm16303, Ndufa9, Tigar, Parp11, Prmt8, Mir7233, Gm44420, Clec2g, BC064078, 2310001H17Rik, Gm47861, Clec1b, Clec1a, Gm44120, Klrk1, Klra7, Gm21940, Gm55414, Gm44133, Tas2r107, Tas2r105, Prb1a, Prb1b, Prb1c, Gm5154,
Tas2r103, ENSMUSG00000107771, Etv6, Gm17088, Gm17089, Bcl2l14, ENSMUSG00000107728, Borcs5, Dusp16, Crebl2, Ddx47, Gm36582, Emp1, Gm6728, Gm44131, Atf7ip, Gm44140, Gm44401, H2aj, ENSMUSG00000105415, Art4, Rerg, Eps8, Dera, Lmo3,
Gm44013, Gm11077, Gm43927, Gm18159, Slco1a6, Iapp, Gys2, Gm7457, Gm44312, ENSMUSG00000072679, Sox5os3, Etfrf1, Dnai7, Rassf8, Gm15720, Med21, Mrps35, Ccdc91, ENSMUSG00000072660, Ipo8, 2610017A05Rik, Caprin2, Gm22578, Gm23462, Gm15780,
Etfbkmt, Gm21814, Ndufa3, Cnot3, ENSMUSG00000085039, Leng1, Gm15929, Tsen34, Mboat7, ENSMUSG00000108505, Leng8, D030047H15Rik, Ptprh, Gm18973, Isoc2b, Gm44983, Zfp628, Nat14, Zfp580, Zfp787, Gm45841, Zfp78, Gm20715, Or6z7, Or6z6,
Or10am5, Gm44863, Gm44586, Zfp418, ENSMUSG00000093826, Nlrp4b, Gm3774, Vmn1r73, Vmn1r75, Vmn1r-ps56, Vmn1r76, Vmn1r-ps59, ENSMUSG00000110292, Vmn1r77, ENSMUSG00000092350, Gm45498, Vmn1r80, Vmn1r-ps64, Vmn1r84, Vmn2r-ps53, Zscan18, ENSMUSG00000109594, Zfp128, 1810019N24Rik, Zbtb45,
Mzf1, Vmn1r88, Pla2g4c, ENSMUSG00000087915, ENSMUSG00000080705, Obox7, Crx, Nop53, ENSMUSG00000093249, Napa, Kptn, Sae1, Gm45509, Gm45510, Tmem160, Gm29442, Gm24708, Prkd2, Dact3, 9330104G04Rik, Gm25815, Ppp5c, Mypop, Sympk, Foxa3,
Fbxo46, Qpctl, Snrpd2, Eml2, Gpr4, Ercc1, Ppp1r13l, Apoc1, Tomm40, Lncob1, Nectin2, Cblc, Gm16174, Vmn1r175, Vmn1r179, Vmn1r183, Zfp180, Gm44793, Zfp111, Zfp108, Zfp61, ENSMUSG00000118562, Plaur, Pinlyp, Xrcc1,
Rps19, Zfp574, Mir7048, Dedd2, ENSMUSG00000108523, Prr19, ENSMUSG00000108503, ENSMUSG00000108304, Ccdc97, Cyp2b10, Vmn1r184, Nlrp4a, Egln2, Snrpa, Actmap, Coq8b, Shkbp1, Hipk4, Ttc9b, Psmc4, Fbl, ENSMUSG00000109015, Rps16, ENSMUSG00000077711, Paf1,
Med29, Sycn, Mrps12, Sars2, Sirt2, Nfkbib, Gm26604, Rasgrp4, Gm16282, ENSMUSG00000099098, Yif1b, Ppp1r14a, Zfp84, Zfp383, Zfp74, ENSMUSG00000063623, Zfp260, Cox7a1, 1700020L13Rik, Wdr62, E130208F15Rik, Arhgap33, Hspb6, Mir9769, Upk1a,
Rbm42, Pdcd2l, Gm12774, Pepd, Cebpg, ENSMUSG00000108333, ENSMUSG00000093153, Gm35611, Tdrd12, Nudt19, ENSMUSG00000097509, Ankrd27, Rgs9bp, Pdcd5, Gm28076, ENSMUSG00000100905, 1600014C10Rik, Plekhf1, Pop4, Gm28453, Zfp939, ENSMUSG00000046372, 2610021A01Rik, Zfp141, Cd33,
Zfp719, Pold1, Nr1h2, Kcnc3, ENSMUSG00000109491, 2310016G11Rik, Med25, Ap2a1, Rps11, Rpl13a, Aldh16a1, Trpm4, Snrnp70, Lhb, Gys1, Ruvbl2, Bax, Cyth2, Gm45444, Kdelr1, Tmem143, Syngr4, Otog, Gm45311, Tph1,
Misfa, Gm44969, Mrgpra4, Gm2788, Nav2, Htatip2, Prmt3, Gm44822, Slc17a6, Gm45235, Gas2, Gm44682, Gm44897, Gm17907, Gm17984, Gm18127, Gm23911, Gm18453, A230103L15Rik, Gm44831, ENSMUSG00000094218, ENSMUSG00000096302, ENSMUSG00000077191, ENSMUSG00000109447, Gm44644,
ENSMUSG00000109006, Gm44718, Gm27252, Klf13, ENSMUSG00000108620, Nsmce3, ENSMUSG00000108445, Tars3, 1810008I18Rik, Selenos, Gm45081, Gm18988, Gm44754, Adamts17, Lrrc28, Synm, Gm45102, Gm39027, Fam169b, Gm16158, Gm44692, Gm44946, ENSMUSG00000109028, Mctp2, Gm7693,
Gm44686, Chd2, Fam174b, Klhl25, Mir7-2, Mfge8, Fanci, ENSMUSG00000108616, Gm45168, Gm45169, Ticrr, ENSMUSG00000108506, Ap3s2, ENSMUSG00000097699, Arpin, Gm44951, Sema4b, Vps33b, Hddc3, ENSMUSG00000091989, Sec11a, Gm44899, Platr32, Pde8a, Rps17,
Fsd2, Ramac, 3110040N11Rik, Gm45016, Gm45088, Bnc1, ENSMUSG00000052779, A530021J07Rik, Gm44724, Gm7957, Cemip, Abhd17c, ENSMUSG00000097016, Gm45174, 2610206C17Rik, ENSMUSG00000068629, Or5ae1, Vmn2r-ps66, Vmn2r-ps67, Vmn2r-ps69, Vmn2r72, Gm18779, Vmn2r-ps78, ENSMUSG00000092263, Vmn2r-ps81,
Vmn2r75, Or13g1, Or14a259, Gm17919, Or14c40, Vmn2r-ps87, Rab38, ENSMUSG00000080748, Fzd4, ENSMUSG00000089938, E230029C05Rik, Gm44861, Gm45223, Gm44679, Ccdc90b, Gm24412, Aamdc, Acer3, Gm44980, Rps3, Snord15a, ENSMUSG00000065311, Neu3, Ppme1, C2cd3,
ENSMUSG00000109123, ENSMUSG00000081359, Gm47324, Arap1, ENSMUSG00000110239, Inppl1, Gm8523, Xntrpc, Xndc1, Pgap2, Nup98, Or51a6, Or51a7, Or52r1b, Gm15116, ENSMUSG00000095000, Or52e19, Or52ad1, Or51af1, Or51ac3, Or51v14, Or51b6, Trim6, Trim12a, Gm15133,
Trim30a, ENSMUSG00000082154, Or56b1, Or52n4, ENSMUSG00000041885, Or56b34, Fhip1b, Gm45885, Cavin3, Gm45667, Gm22504, Or13n4, Or2ag19, Or10a5, Or5p5, Or5p52, Or5p53, Or5p55, Or10ab4, Or5p59, ENSMUSG00000088237, Or5p60, Or5p62, Or5p64, Or5p66,
Or5p1, Or5p69, Or5p72, ENSMUSG00000109081, Or5p76, Or5p81, Gm45232, Or10a3b, Akip1, 1600010M07Rik, Gm17219, Adm, Gm45378, Gm45588, Usp47, ENSMUSG00000085049, Tead1, ENSMUSG00000106046, Gm5599, ENSMUSG00000088671, 4930543E12Rik, Pth, Far1os, ENSMUSG00000089467, Copb1,
Cyp2r1, Sox6, 1110004F10Rik, ENSMUSG00000087621, Plekha7, ENSMUSG00000108359, Nucb2, Arl6ip1, Smg1, 4930583K01Rik, Gm23229, Gm44652, Itpripl2, Tmc5, Ccp110, Gm44763, ENSMUSG00000109404, Acsm3, Zp2, Abca14, Eef2k, ENSMUSG00000053081, Usp31, Cog7, Gm44987,
Gm44986, Ndufab1, ENSMUSG00000089631, Dctn5, Palb2, Plk1, ENSMUSG00000086942, ENSMUSG00000088449, Gm4973, Sbk1, Nfatc2ip, Sh2b1, Atxn2l, Cln3, Ypel3, ENSMUSG00000055323, Ino80e, Hirip3, Tmem219, Cdiptos, Maz, ENSMUSG00000108617, ENSMUSG00000064429, Gm25735, Mir7060,
Gm42715, Phkg2, Gm28198, Rnf40, Cfap119, Gm45204, Zfp668, Gm21974, Vkorc1, Prss36, Fus, ENSMUSG00000108437, Cox6a2, Bag3, Gm32884, ENSMUSG00000108504, Ate1, ENSMUSG00000099232, Nsmce4a, Tacc2, Cdcp3, 2310057M21Rik, Gm44624, Gm44982, Nkx1-2,
Fam53b, Abraxas2, Gm6249, Ppp2r2d, Mapk1ip1, Gm9358, Fuom, Echs1, Or12j3, Or12j5, Or13a24, Cyp2e1, Syce1, Zfp941, Urah, Sirt3, Psmd13, Ifitm5, Ifitm1, Ifitm3, Pkp3, Lrrc56, Phrf1, Irf7, Tmem80,
Deaf1, Gatd1, Rplp2, Tspan4, Polr2l, Gm45416, Chid1, ENSMUSG00000109936, Tnnt3, Tspan32os, Tssc4, Kcnq1ot1, Slc67a1, Nap1l4, Mir3105, Mrgprd, Vmn2r-ps88, Pex11g, Rps23rg1, Camsap3, Xab2, Pet100, Fcor, Gm39121, Evi5l,
Snapc2, Elavl1, Gm7461, Gm6410, ENSMUSG00000109056, Gm45076, Gm45075, Mir7654, Gm44542, Abhd13, Gm44789, ENSMUSG00000109432, Naxd, Ing1, Gm45592, ENSMUSG00000088641, Tubgcp3, 4931415C17Rik, Cfap97d2, Semp2l2a, Coprs, Gm37844, Gm45276, Mcph1, Gm25763,
ENSMUSG00000110530, Defb39, Defb3, Gm20945, Defb10, Nek5, Ckap2, Smim19, Slc20a2, Ikbkb, Ap3m2, ENSMUSG00000054822, Gpat4, ENSMUSG00000103925, Zmat4, Gm45166, ENSMUSG00000053979, ENSMUSG00000109237, Gm45745, Gm10689, Gm45238, Ddhd2, Gm17484, Lsm1, Bag4,
Gm45411, ENSMUSG00000110345, Zfp703, Gm45267, Eif4ebp1, ENSMUSG00000109953, ENSMUSG00000109666, Gsr, ENSMUSG00000088856, Gm45817, Dctn6, Saraf, ENSMUSG00000110130, Gm45626, Eri1, Cldn23, 5430403N17Rik, ENSMUSG00000110116, ENSMUSG00000110321, Lonrf1, ENSMUSG00000081517, Gm45398, Gm45660, B430010I23Rik, ENSMUSG00000085445,
Pcm1, Frg1, ENSMUSG00000077755, Mtnr1a, Gm45458, Sorbs2, Gm45457, Pdlim3, Gm15878, Lrp2bp, Ankrd37, Cfap97, Slc25a4, Gm10313, Helt, Gm45244, Cenpu, Irf2, ENSMUSG00000109759, Rwdd4a, Trappc11, E030037K01Rik, ENSMUSG00000064508, Gm45832, Aga,
Vegfc, Spcs3, Asb5, Spata4, ENSMUSG00000089708, Wdr17, Gpm6a, Gm45265, Hpgd, Fbxo8, Cep44, Hand2, Hand2os1, Gm34099, Sap30, Hmgb2, Gm45534, Galnt7, Gm45359, Aadat, Mfap3l, Gm45651, Clcn3, Ddx60, Gm45418,
Gm45517, Gm24580, ENSMUSG00000064887, Tma16, Npy1r, Naf1, Gm45880, Nat2, ENSMUSG00000087266, 1700125H03Rik, Ints10, Atp6v1b2, Zfp930, Zfp781a, Zfp868, Zfp869, Gm20422, Atp13a1, Gmip, Lpar2, Ndufa13, Yjefn3, Gatad2a, Tmem161a, Homer3,
Pgpep1, Pik3r2, ENSMUSG00000100691, ENSMUSG00000101854, Gm35256, Nr2f6, Dda1, Bst2, Insl3, Fcho1, Vmn2r-ps91, Zfp882, Rab8a, Gm16091, Fam32a, Ap1m1, Cherp, Slc35e1, Med26, Hmgxb4, Gm45903, ENSMUSG00000110603, ENSMUSG00000099012, Gm5353, Slc10a7,
Rbmxl1, Zfp827, Mmaa, Gm45602, Gm39288, Gm45872, Noazfp, Tbc1d9, ENSMUSG00000074228, Elmod2, Scoc, Or10k2, ENSMUSG00000110478, Ndufb7, Gipc1, Adgrl1, 1700067K01Rik, Mir8111, Rln3, Brme1, Cc2d1a, Mri1, Yju2b, Cacna1a, Gadd45gip1,
Rad23a, Get3, Tnpo2, Fbxw9, A230103J11Rik, Wdr83, Wdr83os, Man2b1, ENSMUSG00000110386, Gpt2, Dnaja2, ENSMUSG00000098439, Siah1a, ENSMUSG00000074178, Gm27168, Snx20, Cyld, Gm35850, Gm35963, Gm45640, Gm45665, ENSMUSG00000089148, Gm45428, Gm45290, Gm45332,
Gm21817, Gm45766, ENSMUSG00000093005, Gm15889, Cpne2, ENSMUSG00000110708, Cx3cl1, Dok4, Kifc3, Gm31224, Gm31036, Mmp15, Cfap263, Gins3, Setd6, Got2, Gm32122, ENSMUSG00000077938, Gm15680, ENSMUSG00000081383, Gm45391, Terb1, Pdp2, Gm7208, Ces2a,
ENSMUSG00000110639, Gm45782, ENSMUSG00000089748, Gm52949, ENSMUSG00000110479, Gm45725, Ces3b, Phaf1, B3gnt9, E2f4, Fhod1, Kctd19, Lrrc36, Zdhhc1, Enkd1, 4933405L10Rik, Tsnaxip1, Ranbp10, Dpep2, Dus2, Ddx28, Nfatc3, Esrp2, 1810019D21Rik, Pla2g15,
ENSMUSG00000060019, Sntb2, Tmed6, Terf2, Mir7075, ENSMUSG00000102271, Cyb5b, Psmd7, Hydin, Aars1, ENSMUSG00000084808, Fa2h, Mir1957b, Zfp1, Bcar1, ENSMUSG00000089000, Gabarapl2, Terf2ip, ENSMUSG00000089344, ENSMUSG00000110455, Mon1b, Gm23677, Atmin, 1700030J22Rik, Bco1,
Gm20694, Gm38416, ENSMUSG00000110494, ENSMUSG00000110470, Mbtps1, Adad2, Gse1, Irf8, Gm17786, Map1lc3b, ENSMUSG00000097812, Slc7a5, Snai3, Piezo1, Aprt, ENSMUSG00000064450, Chmp1a, Spata33, Def8, Egln1, Sipa1l2, Pcnx2, Mir21c, Gm45746, Gm22545,
Zfp1006, Gm32856, ENSMUSG00000110691, Kbtbd3, Aasdhppt, Msantd4, Dcun1d5, ENSMUSG00000074516, Birc2, Cfap300, Gm19324, Gm32014, Gm22815, Gm47029, ENSMUSG00000098228, Mtmr2, Sesn3, ENSMUSG00000082564, Hephl1, Med17, Gm48846, Gm19174, Or7g26, Or7g29, Or7g33,
Or7e168, Or7e169, ENSMUSG00000110761, Zfp266, Zfp846, Fbxl12os, Gm48069, Fbxl12, Ubl5, Pin1, Gm50491, Icam4, Tyk2, Keap1, Tmed1, Prkcsh, Odad3, Ecsit, Acp5, Pigyl, ENSMUSG00000110759, Gm47674, Dpy19l1, Gm47772, Gm8031,
Igsf9b, Opcml, Snx19, ENSMUSG00000111109, Gm47714, Prdm10, Gm8162, Gm31408, Gm18820, Gm31497, Arhgap32, Gm47536, Gm22060, Gm47784, Tirap, Srpra, Foxred1, 4933422A05Rik, Pate2, Pate6, ENSMUSG00000098847, Gm5916, Pate14, Gm27219, Tmem218,
Slc37a2, Gm48081, Gm34885, Ccdc15, Msantd2, ENSMUSG00000110602, Or8c15, Or8b3, Or8g51, Gm47347, Gm19709, Or8d22-ps1, ENSMUSG00000111708, Or8d1b, Or8g23, Or8g19, Or8ab1-ps1, Or8ab2-ps1, AW551984, Or10d1b, Or8g53, Or8g54, Gm47229, Gm18892, Scn3b,
Gramd1b, ENSMUSG00000111504, Gm16096, Hspa8, Gm35835, Sorl1, Tbcel, ENSMUSG00000111133, Oaf, Gm47255, ENSMUSG00000110972, Cbl, Nherf4, H2ax, ENSMUSG00000105072, Slc37a4, Mir7085, Cenatac, Foxr1, ENSMUSG00000060380, Gm47204, Bcl9l, Ddx6, Arcn1, Ube4a,
Mpzl3, Gm48840, Scn4b, ENSMUSG00000111811, Smim35, Tmprss13, Cep164, Sidt2, Pafah1b2, Gm31816, Nxpe1-ps, Dixdc1, Hoatz, 2010007H06Rik, Pou2af3, Pou2af2, Rdx, Ddx10, Mir130c, 4930550C14Rik, Cul5, Slc35f2, Ube2q2, 4930563M21Rik, Pstpip1,
Tspan3, Gm36940, Gm47175, Gm47176, Cspg4, Cimap1c, Mpi, Clk3, Ubl7, Stra6, Pml, Tbc1d21, 1700072B07Rik, Arih1, Pkm, Gm49759, Myo9a, Senp8, 2010001M07Rik, 9230112J17Rik, Larp6, ENSMUSG00000095956, I730028E13Rik, B930092H01Rik, Kif23,
Anp32a, Itga11, Fem1b, Pias1, Rpl4, Zwilch, Tipin, Ints14, Clpx, Plekho2, Pclaf, Aph1b, ENSMUSG00000074232, Rab8b, Bnip2, Gm47233, Ccnb2, ENSMUSG00000096160, Polr2m, Myzap, Tcf12, Gm25163, Gm37983, Gm37150, Gm27231,
ENSMUSG00000095555, ENSMUSG00000099310, Gm37105, Nedd4, Gm36936, Gm27203, Gm38192, Pigb, Pigbos1, Rab27a, Rsl24d1, Gm37611, Gm16551, Gm20649, Atosa, Gm5366, Tmod3, Gm27155, Gm47800, Gm27158, Gclc, ENSMUSG00000111580, Elovl5, ENSMUSG00000065037, Gsta13,
Eef1a1, Gm47430, Gm46138, ENSMUSG00000059422, Gm47501, ENSMUSG00000086608, ENSMUSG00000111827, Gm23748, LOC118567674, ENSMUSG00000111820, Gm2109, Gm48830, Gm36927, Gm48832, Tpbg, Dop1a, Gm38230, A330041J22Rik, Gm37484, Gm37941, Tbx18, Gm28231, Zfp949, Gm10634, Mthfsl,
Mthfs, Ankrd34c, Gm29608, Ctsh, Tbc1d2b, ENSMUSG00000111666, Gm37812, Gm37457, Plscr5, ENSMUSG00000100825, Pls1, Tfdp2, Atp1b3, Gm50488, C430002N11Rik, ENSMUSG00000101376, ENSMUSG00000101365, Slc25a36, ENSMUSG00000046995, Rbp1, Gm37113, Copb2, ENSMUSG00000051074, Mrps22, Armc8,
Gm23594, Gm28586, Gm38297, Gm3081, Cep63, Anapc13, Amotl2, Nphp3, Gm33054, Gm7436, Glyctk, Dusp7, Acy1, Parp3, Rrp9, Gm37612, Gm23595, Gm17118, Zmynd10, Gm38150, Rbm6, Mst1r, Camkv, Gm37974, Traip,
Uba7, Gmppb, Dag1, Usp4, Gm37963, Wdr6, Gm49209, Ip6k2, Gm23034, Uqcrc1, Fbxw21, Gm42493, Gm42433, Cspg5, Kif9, Klhl18, Setd2, Nbeal2, Pth1r, Gm43127, Lrrc2, Ccrl2, Lrrfip2, Gm43236, ENSMUSG00000111235,
Pdcd6ip, Clasp2, Ubp1, Fbxl2, Gm7780, Cmtm7, Gm23889, Osbpl10, ENSMUSG00000111398, ENSMUSG00000080848, Tgfbr2, Gm20397, Ctdspl, Gm2415, Gm16295, Plcd1, Slc22a14, Acaa1a, Acvr2b, Gorasp1, Ttc21a, Gm49427, Rpl14, 5830454E08Rik, Gm39460,
1700020M21Rik, Mir7090, Ulk4, ENSMUSG00000110863, Gm47092, Gm47097, Ss18l2, Cyp8b1, Abhd5, Gm47137, ENSMUSG00000111163, Exosc7, Zdhhc3, Tmem158, Sacm1l, Ccr9, Slc6a20a, Gm17200, Xcr1, Ccr1, Ccr1l1, ENSMUSG00000110834, Clcn5, Flicr, Ppp1r3f,
Foxp3, Praf2, Mir1198, Pqbp1, Timm17b, Pcsk1n, Gm6787, Rbm3, Rbm3os, Tbc1d25, Ebp, Xk, 1810030O07Rik, Med14, Gm14634, 2010308F09Rik, Ddx3x, ENSMUSG00000070258, Efhc2, Gm5383, Jade3, Klhl13, Btbd35f25, Lonrf3, Gm23613,
Steep1, Lamp2, C1galt1c1, Gm14565, Gm14615, Dcaf12l1, Xpnpep2, Utp14a, Elf4, Rab33a, Slc25a14, ENSMUSG00000098271, Igsf1, ENSMUSG00000083399, Mir6384, Hprt1, Mir450-1, Mir450b, Mir450-2, Mir542, Plac1, Mospd1, Gm6025, Gm14593, Zfp449,
Fhl1, Map7d3, Cd40lg, Magea13, Atp11c, ENSMUSG00000082092, Mir471, Fmr1nb, n-R5s7, Eola1, Mtmr1, F8a, Renbp, Mecp2, Flna, Rpl10, Tafazzin, Dnase1l1, Gdi1, Slc10a3, Ikbkg, G6pdx, Dkc1, Dxz4, Gm7155,
Gm14748, ENSMUSG00000088335, ENSMUSG00000106312, ENSMUSG00000065758, Gm14792, ENSMUSG00000082728, ENSMUSG00000081573, AU015836, Arhgef9, ENSMUSG00000080283, Hsf3, Ophn1, Yipf6, Igbp1, P2ry4, Gdpd2, Slc7a3, Ogt, ENSMUSG00000082729, Pin4, Ercc6l, ENSMUSG00000084142, Cited1, Gm14858, ENSMUSG00000031325,
ENSMUSG00000083711, Ftx, Rlim, Uprt, 5530601H04Rik, Pbdc1, ENSMUSG00000082245, ENSMUSG00000085791, Gm14824, Cox7b, Gm6325, Cysltr1, Gm14836, Tent5d, Gm23322, Hmgn5, ENSMUSG00000064574, Cylc1, ENSMUSG00000062226, Chm, 4930555B12Rik, Gm14918, ENSMUSG00000084054, Gm14983, Diaph2,
Gm26406, Cenpi, Rpl36a, Gprasp1, Armcx5, Kir3dl2, Morf4l2, BC065397, Slc25a53, Gm14988, Pwwp3b, Trap1a, Gm15012, Prps1, Gm15077, Irs4, ENSMUSG00000080922, Gnl3l, ENSMUSG00000083379, Ribc1, Smc1a, Kdm5c, Ubqln2, Gm4997, ENSMUSG00000092898,
Pdha1, Adgrg2, Phka2, Cdkl5, Rbbp7, Txlng, ENSMUSG00000082598, Ap1s2, Siah1b, Asb11, Gemin8, Rab9, Tmsb4x, Tlr8, Mid1, G530011O06Rik, ENSMUSG00000086695, Kdm5d, Eif2s3y, Uty, Ddx3y, Gm28429, Gm28648, Gm28618
